Organism: Homo sapiens
Source: Gene Ontology annotations
Aspect: biological process
Evidence codes: IMP mutant phenotype

Genes annotated directly (2):
- MERTK (MER proto-oncogene, tyrosine kinase): involved in, IMP PMID:23353780
- HCLS1 (hematopoietic cell-specific Lyn substrate 1): involved in, IMP PMID:23001182

Further genes annotated to more specific terms (35):
ARG2, AURKB, AXL, BCL10, BCL6, BMP4, CCL19, CCL21, CCL5, CCR5, CCR7, CD74, CXCL12, FADD, FOXP1, GAS6, GHSR, IL2, IRF7, IRS2, JAK3, LILRB1, MIF, MIR17HG, MIRLET7B,
NOC2L, NOD2, ORMDL3, PIP, PRKCQ, PTCRA, RORC, SELENOS, ST3GAL1, TSC22D3

GO term: negative regulation of leukocyte apoptotic process
Any process that stops, prevents, or reduces the frequency, rate or extent of leukocyte apoptotic process.
Identifier: GO:2000107
Parent terms: is a negative regulation of apoptotic process; is a regulation of leukocyte apoptotic process
Regulates: negatively regulates leukocyte apoptotic process
Child terms with annotated genes: negative regulation of lymphocyte apoptotic process (22); negative regulation of macrophage apoptotic process (7); negative regulation of dendritic cell apoptotic process (7)
